Relations of Homo sapiens XPO4 in curated interaction databases, through Pathway Commons

XPO4 interacts with ALDH3A2 (IntAct/BioGRID) [PMID 26186194, 28514442, 33961781]; AVPR2 (BioGRID) [PMID 33961781]; B3GAT3 (BioGRID) [PMID 33961781]; BRF2 (IntAct/BioGRID) [PMID 17353931]; BSG (IntAct/BioGRID) [PMID 26186194, 28514442, 33961781]; BTNL9 (BioGRID) [PMID 33961781]; C11orf87 (BioGRID) [PMID 33961781]; C19orf38 (BioGRID) [PMID 33961781]; C3orf18 (BioGRID) [PMID 33961781]; C5AR1 (BioGRID) [PMID 33961781]; CA14 (IntAct/BioGRID) [PMID 26186194, 28514442, 33961781]; CACNG1 (BioGRID) [PMID 33961781]; CD274 (IntAct/BioGRID) [PMID 26186194, 28514442, 33961781]; CD40 (BioGRID) [PMID 33961781]; CD70 (IntAct/BioGRID) [PMID 28514442, 33961781]; CFTR (IntAct/BioGRID) [PMID 26618866]; CHRM4 (BioGRID) [PMID 33961781]; COMTD1 (IntAct/BioGRID) [PMID 26186194, 28514442, 33961781]; CTBP2 (BioGRID) [PMID 30585266]; CYB5B (BioGRID) [PMID 33961781]; EFNB1 (BioGRID) [PMID 33961781]; EGFR (BioGRID) [PMID 23956138, 25754235]; EIF5A (BioGRID/HPRD) [PMID 10944119]; ELAVL1 (BioGRID) [PMID 19322201]; EPHA1 (IntAct/BioGRID) [PMID 28514442, 33961781].
XPO4 interacts with F2RL1 (BioGRID) [PMID 33961781]; FAM234A (BioGRID) [PMID 33961781]; FPR1 (BioGRID) [PMID 33961781]; FZD10 (IntAct/BioGRID) [PMID 28514442, 33961781]; GCGR (BioGRID) [PMID 33961781]; GLCE (BioGRID) [PMID 33961781]; GPR17 (BioGRID) [PMID 33961781]; GPR34 (BioGRID) [PMID 33961781]; GPR45 (BioGRID) [PMID 33961781]; GSTK1 (IntAct) [PMID 17353931]; GYPA (BioGRID) [PMID 33961781]; HMGB2 (BioGRID) [PMID 35831314]; HSCB (IntAct/BioGRID) [PMID 28380382]; HTR6 (BioGRID) [PMID 23027611]; ILVBL (IntAct/BioGRID) [PMID 28514442, 33961781]; IPO13 (BioGRID) [PMID 22939629]; JTB (BioGRID) [PMID 33961781]; KIR2DL4 (BioGRID) [PMID 33961781]; LRRC4 (IntAct/BioGRID) [PMID 28514442, 33961781]; MLNR (BioGRID) [PMID 33961781]; MLST8 (IntAct/BioGRID) [PMID 27173435]; MTOR (IntAct/BioGRID) [PMID 27173435]; NPTN (BioGRID) [PMID 33961781]; NTRK1 (BioGRID) [PMID 25921289]; NXF1 (BioGRID) [PMID 22658674].
XPO4 interacts with OCIAD1 (BioGRID) [PMID 33961781]; OPALIN (BioGRID) [PMID 33961781]; OPRM1 (IntAct/BioGRID) [PMID 28514442, 33961781]; P2RY12 (IntAct/BioGRID) [PMID 26186194, 28514442, 33961781]; P2RY2 (BioGRID) [PMID 33961781]; P2RY6 (IntAct/BioGRID) [PMID 30833792]; P2RY8 (BioGRID) [PMID 33961781]; PACC1 (IntAct/BioGRID) [PMID 28514442, 33961781]; PHLDA3 (IntAct/BioGRID) [PMID 17353931]; PLEKHA4 (BioGRID) [PMID 31091453]; PLEKHM3 (BioGRID) [PMID 33961781]; PNKD (IntAct/BioGRID) [PMID 26186194, 28514442]; PTGER3 (IntAct/BioGRID) [PMID 26186194, 28514442, 33961781]; PTPMT1 (IntAct/BioGRID) [PMID 27880917, 28675297]; PTPRA (BioGRID) [PMID 27432908]; PTPRE (IntAct/BioGRID) [PMID 27432908, 27880917]; PTPRN (BioGRID) [PMID 27432908]; RAN (BioGRID/HPRD) [PMID 10944119]; RANBP2 (BioGRID) [PMID 35271311]; RANGAP1 (BioGRID) [PMID 35271311]; RP2 (IntAct/BioGRID) [PMID 26186194, 28514442, 33961781]; S1PR1 (BioGRID) [PMID 33961781]; SCN2B (IntAct/BioGRID) [PMID 26186194, 28514442, 33961781]; SEMA4C (BioGRID) [PMID 33961781]; SIGLECL1 (IntAct/BioGRID) [PMID 28514442, 33961781].
XPO4 interacts with SPN (BioGRID) [PMID 33961781]; TACSTD2 (BioGRID) [PMID 33961781]; THADA (IntAct/BioGRID) [PMID 27173435]; THOC1 (BioGRID) [PMID 22939629]; THOC2 (BioGRID) [PMID 22939629]; THOC5 (BioGRID) [PMID 22939629]; TIPARP (BioGRID) [PMID 35439318]; TNFSF13B (IntAct/BioGRID) [PMID 26186194, 28514442, 30833792, 33961781]; TPST2 (BioGRID) [PMID 33961781]; TRIM25 (BioGRID) [PMID 29117863]; TRIM67 (BioGRID) [PMID 36215168]; UBE2I (BioGRID) [PMID 35271311]; UBQLN1 (BioGRID) [PMID 25416956]; UNC93B1 (IntAct/BioGRID) [PMID 30833792]; UTRN (BioGRID) [PMID 22939629]; UXS1 (IntAct/BioGRID) [PMID 28514442, 33961781]; VASN (IntAct/BioGRID) [PMID 28514442, 33961781]; VIPR2 (IntAct/BioGRID) [PMID 28514442, 33961781]; VIRMA (BioGRID) [PMID 29507755]; VSIG2 (IntAct/BioGRID) [PMID 26186194, 28514442, 33961781]; ZHX1 (BioGRID) [PMID 22939629]; ZRANB1 (BioGRID) [PMID 35944360].